# JHOM1

Organism: Homo sapiens
Source: Harmonizome dataset CCLE Cell Line Gene CNV Profiles
Set type: cell line
Association: gene-cell line associations by copy number variation of gene across cell lines
Measurement: copy number variation by microarray

A immortal human ovary-derived fibroblast cell line cell that has the characteristics: Human ovary mucinous adenocarcinoma cell line. (Cell Line Ontology, CLO_0051441)

High copy number (631):
LOC100130691, HOXD9, HOXD4, HOXD1, MIR3128, HOXD3, MIR1246, HAGLR, MIR10B, NFE2L2, HNRNPA3, LINC01116, HOXD-AS2, HOXD8, HOXD12, HOXD10, MTX2, HOXD11, RAB30, C2CD3, PPME1, MIR4696, KCNE3, LIPT2, NEU3,
RNF169, SPCS2, POLD3, XRRA1, AGPS, PGM2L1, P4HA3, CHRDL2, OR2AT4, SLCO2B1, FDX1, ACAT1, POGLUT3, NPAT, EXPH5, ATM, ARHGAP20, DDX10, C11orf87, C11orf65, EPYC, RAB39A, CUL5, ALKBH8, ELMOD1,
LOC643923, SLN, RDX, ZC3H12C, DDI1, P2RY6, P2RY2, RELT, MIR548I3, FAM168A, MIR4693, PLEKHB1, PAAF1, MRPL48, COA4, DNAJB13, RAB6A, MCF2L, MIR4490, SLC35F2, NOX5, UCP2, UBTFL1, PDGFD, ARHGEF17,
CPNE6, CARMIL3, NRL, DHRS4L1, FITM1, PSME2, PSME1, DCAF11, EMC9, PCK2, RNF31, IRF9, TM9SF1, TGM1, NEDD8-MDP1, NEDD8, REC8, GMPR2, TINF2, MDP1, CHMP4A, IPO4, TSSK4, MIR548AE2, FCHSD2,
UCP3, OR10G3, SALL2, DHRS4-AS1, NAALAD2, CHORDC1, OR10G2, AP1G2, JPH4, DHRS2, SESN3, GLOD4, CEBPE, C14orf119, CMA1, CBLN3, NFATC4, KHNYN, SDR39U1, RIPK3, NYNRIN, CIDEB, LTB4R, NOP9, LTB4R2,
RABGGTA, ADCY4, DHRS1, OR4E2, DAD1, METTL3, DHRS4, ZFHX2, THTPA, TAS2R46, MIR208B, HAUS4, MIR4707, AJUBA, RBM23, C14orf93, PRMT5, NGDN, PSMB5, CDH24, PSMB11, SLC7A8, REM2, ACIN1, MMP14,
SLC7A7, LRP10, OXA1L, MRPL52, GZMH, CTSG, GZMB, TRIM49C, ABHD4, RAB2B, RPGRIP1, TOX4, SNORD8, SUPT16H, SNORD9, CHD8, LINC00641, MIR208A, PABPN1, BCL2L2-PABPN1, PPP1R3E, BCL2L2, SLC22A17, EFS, MYH6,
CMTM5, IL25, GOLGA8S, NOX4, OR5AU1, HNRNPC, TMEM253, ZNF219, TYR, HOMEZ, DCUN1D5, MYH7, DYNC2H1, STXBP6, FOLH1B, TRIM77, ARHGEF40, RNASE8, RNASE7, NDRG2, TPPP2, RNASE13, RNASE1, OR6S1, GRM5-AS1,
RAB38, SLC39A2, METTL17, OR4K17, LINC00221, RNASE2, OR4K13, RNASE6, EDDM3B, EDDM3A, ANG, GRM5, HBZ, CTSC, CWF19L2, RNASE9, POU2AF2, RNASE12, PARP2, RPPH1, RNASE11, MIR34C, MIR34B, BTG4, OR4N5,
OR11G2, TTC5, SNORD126, CCNB1IP1, OR4K14, PNP, RNASE10, OR4L1, LOC100132078, ALG9, PPP2R1B, HOATZ, LAYN, AASDHPPT, KBTBD3, MIR4491, POU2AF1, OR4K15, MIR4307, CPT1A, KLHL33, PIP4P1, OSGEP, APEX1, TEP1,
MRPL21, OR11H4, OR11H6, NOVA1, RNASE4, SIK2, MSANTD4, FHIT, LINC01019, POU2AF3, COLCA1, LRFN5, CARD18, GRIA4, GXYLT1, CASP4, CASP1, CARD16, CARD17P, ZNF410, ENTPD5, EMSY, FAM161B, LRRC32, LOC283214,
WNT11, CASP12, CASP5, ZCRB1, SEC23A, PTGR2, MIR4505, B3GNT6, OMP, CAPN5, GDPD4, ALDH6A1, BBOF1, MYO7A, NPC2, MIR4709, ISCA2, SYNDIG1L, ABCD4, THAP12, MAP6, MOGAT2, SERPINH1, VRTN, VSX2,
PROX2, RPS6KL1, DLST, IGHMBP2, PPHLN1, PRICKLE1, TSKU, PDZRN4, MIA2, GEMIN2, LOC100288846, TRAPPC6B, PNN, GUCY1A2, PNMA1, LINC00645, FCF1, AREL1, YAF2, GUCY2EP, SNORA79, MIR5586, FBXO33, UVRAG, FOXN3,
YLPM1, SEL1L, PGF, ZC2HC1C, EIF2B2, MLH3, LTBP2, FOXG1, ACOT6, CLNS1A, AQP11, ARHGAP11B, CLEC14A, ACER3, LINC00639, COCH, LOC100506071, PAK1, GTF2A1, SSTR1, DGAT2, RNASE3, GSTZ1, CEP128, NOXRED1,
TMED8, LOC643733, ACYP1, LINC01551, RSF1, ERG28, ZDHHC22, CIPC, ACOT4, MIR3664, DNAL1, COQ6, SPATA7, IRF2BPL, TGFB3, G2E3, MIDEAS, SCFD1, GPATCH2L, IFT43, DIO2, LINC01148, BATF, VIPAS39, ISM2,
AHSA1, DIO2-AS1, KCNK10, SLIRP, EGLN3, SLIRP-OT1, ADCK1, MRGPRD, ESRRB, ANGEL1, VASH1, MIR624, AP4S1, ALKBH1, STRN3, HECTD1, LRRC74A, ADAMTS20, TTC8, MIR1260A, NGB, POMT2, NRCAM, SAMD15, TMEM63C,
GPR65, HISLA, FLVCR2, BAZ1A, STON2, ZC3H14, TTLL5, ASPG, MIR203B, KIF26A, MIR203A, RNASE2CP, CFL2, FLRT2, JDP2, MOK, WDR20, ZNF839, SPTLC2, LINC02914, EAPP, SPTSSA, NEK9, ATP5MJ, TDRD9,
RD3L, PPP1R13B-DT, IGBP1P1, CHGA, GOLGA5, GPR33, DTD2, HSP90AA1, PTPN21, DIO3OS, DIO3, MIR1247, STON1, MRGPRF, LGMN, AMN, SYNE3, SNHG10, GLRX5, SCARNA13, FOS, LINC01220, CINP, SNW1, MOAP1,
LYSET, TMED10, PRKD1, STON1-GTF2A1L, MIR4503, EVL, DEGS2, SLC25A21-AS1, AP5M1, HEATR5A, GALC, TUNAR, EML5, TCL6, TCL1A, TCL1B, GON7, TRAF3, UBR7, LINC00239, COX8C, SLC24A4, NDUFAF5, LINC01550, BTBD7,
PPP2R5C, PRIMA1, ITPK1-AS1, NDUFB1, CPSF2, DDHD1, CNTN1, TMEM132B, BEGAIN, WDR25, LINC00523, DLK1, SNORD113-1, MEG8, SNORD113-2, SNORD114-27, SNORD114-4, MIR494, SNORD114-28, MIR337, MIR431, MIR1185-2, MIR665, SNORD114-22, SNORD114-23,
SNORD114-29, SNORD114-21, MIR329-1, SNORD114-26, SNORD114-25, SNORD114-24, SNORD114-5, SNORD114-6, SNORD114-1, SNORD114-10, MIR379, MIR376B, RTL1, MIR376C, MIR1197, MIR329-2, MIR1193, MIR299, SNORD113-7, SNORD113-6, SNORD113-5, SNORD114-20, MIR376A2, SNORD114-8, MIR376A1,
SNORD114-31, MIR433, MIR432, SNORD113-9, SNORD113-4, SNORD114-30, SNORD114-11, SNORD114-3, SNORD114-2, SNORD114-7, SNORD114-19, SNORD114-18, MIR758, SNORD114-13, MIR543, SNORD114-12, MIR495, MIR889, SLC25A47, MIR411, MIR493, MIR136, MIR539, SNORD114-14, SNORD114-17,
SNORD114-16, MIR300, MIR323A, SNORD114-15, MIR487B, MIR381, MIR127, MIR380, MIR654, MIR1185-1, SNORD114-9, MIR2392, SLC25A29, WARS1, MIR345, MEG3, MIR770, MIR323B, MIR382, MIR154, MIR656, MIR655, MIR496, MIR134, MIR487A,
MIR485, MIR377, MIR409, MIR541, YY1, MIR668, MEG9, MIR369, MIR412, MIR410, MIS18BP1, ATXN3, ANKRD9, MIR4309, SETD3, CDC42BPB, TECPR2, CCNK, PTGER2, LINC00520, RPL13AP3, CCDC85C, TBPL2, ZFYVE21, ATG14,
XRCC3, PPP1R13B, FERMT2, GNPNAT1, ERO1A, PSMC6, STYX, ESF1, GSC, RCOR1, GSKIP, ATG2B, BDKRB2, C14orf132, KTN1, KTN1-AS1, BDKRB1, SEL1L2, RPL10L, PPP2R3C, FAM177A1, RIN3, SNORD127, FKBP3, EXOC5,
FANCM, FOXN3-AS1, MARK3, DORIP1, ACOT2, PRPF39

Low copy number (851):
GRID1-AS1, CERT1, TMEM185A, MAGEA8, MUM1, EOLA2-DT, MIR2114, ZBTB16, LINC00251, MAGEA11, EOLA2, CCDC141, MAGI3, NSUN7, TMEM33, SLC30A9, DCAF4L1, PHOX2B, UCHL1, BEND4, SHISA3, MIR4802, UGDH, LIAS, LOC344967,
LOC401127, PDS5A, CHRNA9, INPP5D, PTTG2, MIR4801, NIPAL1, RFC1, RPL9, WDR19, TLR10, FAM114A1, MIR574, TLR6, KLHL5, KLF3, KLF3-AS1, COMMD8, PGM2, KLB, OCIAD2, RHOH, FAM95A, FKBP7, RELL1,
ARAP2, NFXL1, CNGA1, TLR1, ATP10D, HERC3, OR4C45, LOC442028, TEKT4, ANKRD20A8P, UGDH-AS1, SMIM14, SLC10A4, FRYL, GUF1, YIPF7, PJVK, TTN-AS1, RBM45, IFT70A, IFT70B, CORIN, SLAIN2, GABRA4, MIR1258,
OCIAD1, CWC22, PROM2, KCNIP3, MAL, UBE2K, NWD2, GNPDA2, N4BP2, PLEKHA3, PRKRA, PDK1, NEUROD1, DNAJC10, FRZB, NUP35, CWH43, APBB2, UBE2E3, DLX2, MIR4437, MRPS5, ZNF2, ZNF514, TRIM43,
LINC01305, CIRSR, SCRN3, SP9, COX7B2, METTL8, DCAF17, SLC25A12, DYNC1I2, GORASP2, GAD1, TTN, PDE11A, RAPGEF4-AS1, EVX2, HOXD13, GABRG1, NXPE2, PGCKA1, UBASH3B, GABRA2, ATP8A1, CDCA7, CHRNA1, FAHD2A,
TRIM43B, ZAR1, MAP3K20-AS1, ARID5A, NEURL3, FAHD2CP, GPAT2, ADRA2B, STARD7, STARD7-AS1, ITPRIPL1, DUSP2, TMEM127, SNRNP200, ASTL, CIAO1, LINC01124, SP5, LNPK, MIR561, WIPF1, ZSWIM2, CNGA3, VWA3B, COX5B,
CFAP210, PHOSPHO2, PPIG, KLHL23, SSB, METTL5, REXO2, UBR3, MOB4, MARS2, TXK, RFTN2, NXPE4, ITPRID2, DLX1, PRAMEF1, ATF2, MIR933, ATP5MC3, TMEM156, CHN1, OLA1, GPR155, ORMDL1, ASNSD1,
INPP1, PMS1, MSTN, SLC40A1, HIBCH, RBM47, NEMP2, COL3A1, MIR1245B, MIR3606, MIR1245A, MFSD6, DIRC1, MIR3129, COL5A2, KANSL3, FER1L5, LMAN2L, CNNM3, ANKRD39, ANKRD23, CNNM4, MIR3127, MAP3K20, NCAPH,
TFPI, GULP1, C2orf15, LIPT1, LYG1, TXNDC9, CERS6-AS1, SPC25, DHRS9, KLHL41, BBS5, FASTKD1, PHOSPHO2-KLHL23, NCKAP1, NNMT, HSPE1-MOB4, HSPE1, HSPD1, SF3B1, COQ10B, PPP1R1C, C2orf66, GTF3C3, LOC100130452, DUSP19,
METAP1D, SP3, ITGA4, GABRB1, FAM171B, ANKAR, AKAP19, SCN7A, NABP1, NAB1, LTBP1, FAM178B, SEMA4C, NXPE1, TBC1D1, IL18R1, MIR4772, IL33R, IL18RAP, UNC50, COA5, ITGA6, ZAP70, ACTR1B, GRXCR1,
MGAT4A, B3GALT1, TSGA10, LYG2, CHST10, PDCL3, REV1, EIF5B, MITD1, MRPL30, G6PC2, C11orf71, RBM7, CCDC150, HAT1, CERKL, LOC100506124, TTC21B, TTC21B-AS1, OSGEPL1, TMEM182, SLC67A2, SLC9A2, CYBRD1, FFAR1,
C2orf92, ZC3H15, NMS, LONRF2, WDR75, MIR5696, CNOT11, TBC1D8, SNORD89, RNF149, RPL31, BOLL, ZNF804A, APOBEC3A, MYO1B, STK17B, DHCR7, FLJ42102, TLK1, FSIP2, TMEM131, CRACDL, MIR4774, NOSTRIN, IL1R2,
PCGEM1, LIMCH1, ITGAV, GALNT3, LINC01106, MYO16, INPP4A, GLS, NADSYN1, KRTAP5-7, KRTAP5-10, KRTAP5-9, KRTAP5-8, KRTAP5-11, ECRG4, CALCRL, RAPGEF4, IL36R, RFX8, RGPD3, AKNAD1, ANKRD44, GCG, FAP, GCA,
DPP4, KDM4B, RGPD4, PXN-AS1, PLA2G1B, SIRT4, PXN, IL1R1, STAT4, SLC39A10, SATB2-AS1, SLC9A4, SLC5A7, RGPD4-DT, ST6GAL2, PLGLA, PLA2G4F, RPLP0, RAB35, MAP4K4, IFIH1, CAVIN2, TMEFF2, MSI1, SNORA70F,
SATB2, FHL2, MRPS9, GPR45, TGFBRAP1, POU3F3, LINC01114, PANTR1, LINC01102, LOC285000, LOC100129216, LOC100507140, MAIP1, UXS1, CFLAR-AS1, BZW1, MIR4498, HYCC2, SLC38A11, PSMD14, TRIAP1, COX6A1, GATC, SRSF9, DYNLL1,
NRAV, CFLAR, SCN3A, SH3RF3-AS1, SCN2A, GRB14, TSLIG2, IL1A, IL1B, CKAP2L, IL37, FLJ42351, SLC20A1, TTL, POLR1B, CHCHD5, AOX1, TYW5, DTHD1, OSBPL6, RAB31, SULT1C2, CCDC138, ZBTB20, NPAS2,
TMEM37, ORC2, TMEM177, CFAP221, NDUFB3, PTPN4, FOXD4L1, IL36B, IL36A, IL36RN, PAX8, PAX8-AS1, TFCP2L1, TSN, POP5, RNF10, COBLL1, STK39, SCN1A, CASP10, LAMTOR1, FOLR3, MIR3165, MIR4266, MIR4265,
IL18BP, RNF121, LOC100133315, SOWAHC, NR4A2, HECW2, IL36G, FUT2BP, KCTD18, C2orf69, SGO2, GPD2, MIR4782, LOC100499194, SULT1C3, SULT1C4, GCC2, RANBP2, AFF3, ERMN, LINC01101, SPATS2L, TMEM185B, DBI, ACVR1,
CLK1, NIF3L1, PPIL3, ACTR3, MIR4267, DPP10-AS1, AOX2P, DDX18, CCDC93, IL38, PSD4, NIFK, CARF, WDR12, MIR4785, SLC4A10, TBR1, LRP2, FOLR1, FOLR2, PHOX2A, INPPL1, COQ5, SEPTIN10, CRYGC,
CRYGB, CRYGD, MIR139, ZC3H8, RGPD8, ZC3H6, SLC35F5, LINC01191, RABL2A, PLEKHM3, SULT1C5P, INHBB, ACVR1C, C2orf76, FIGN, CYTIP, UPP2, XIRP2, INSIG2, EN1, GCN1, C1QL2, RNU4ATAC, FAM117B, ICA1L,
TMEM237, IDH1, IDH1-AS1, LRTOMT, ANAPC15, NUMA1, CASP8, NBPF10, WDSUB1, CRYGA, MIR4783, PROC, IWS1, LIMS2, GPR17, MYO7B, SAP130, POLR2D, AMMECR1L, SFT2D3, MIR4692, STARD10, ARAP1, PDE2A, MERTK,
TMEM87B, LOC389033, PTPN18, ZNF716, BUB1, RPE, CCNYL1, METTL21A, FZD5, MIR4775, SCTR, GALNT5, RALB, MTLN, MALL, ZNG1B, CD28, CLPB, GUSBP10, STRADB, TRAK2, KCNH7, LOC200726, ADAM23, EPB41L5,
LOC100422737, ATG16L2, ABCB11, CYP27C1, UGGT1, HS6ST1, WDR33, RAB6C, SCN9A, IMP4, VMA22, POTEE, GPR148, KCTD8, MYL1, FUT2, NOTCH2NLA, CCDC148-AS1, LOC100507334, CRIM1, DONSON, SON, SNORD11, SNORD11B, SNORD70,
CTLA4, LOC100130849, SNORA15, CCT6A, PSPH, FKBP9P1, NOP58, LOC100144595, SNORD51, EEF1B2, SNORA41, MIR3130-2, MIR3130-1, FZD7, FAHD2B, CATSPERT, CDK15, ANAPC1, CD302, PDIA3P1, PRKAB2, ERCC3, MAP3K2, MARCHF7, POU6F2-AS1,
CCDC74A, LOC100507443, LOC440910, RAB6D, LINC01120, C2orf80, LOC100287010, FBLN7, RAB6C-AS1, PLEKHB2, FAM168B, HYDIN2, AMER3, CFAP144P1, CLASP1, FTCDNL1, OTOAP1, IGFBP5, ITGB6, RPL37A, CREB1, MAP2, ACADL, LIMS1, ALS2,
ICOS, MIR3679, CREG2, CRYZL1, MARCO, CYP20A1, ZNF713, MRPS17, LINC03124, DDX11L2, PKP4, GART, NUPR2, CHCHD2, PHKG1, SUMF2, LOC401010, ARL6IP6, ATP5PO, SLC5A3, FLACC1, TANK, NDUFS1, GCSHP3, MRPS6,
CMKLR2, RBMS1, MDH1B, FASTKD2, MPP4, DEFB108B, CHD1L, ACMSD, CCNT2, CCNT2-AS1, MAP3K19, PALLD, FAR2P2, LOC646999, YAE1, FMO5, RALA, TEC, TNP1, ARHGEF4, LANCL1, VPS41, PTH2R, GPHRB, PIKFYVE,
IGFBP2, SPDYE1, SMPD4, GJA8, RAB3GAP1, KANSL1L, ACP6, IL10RB-DT, MRPL32, C7orf25, PSMA2, FAM138B, IL10RB, POLR2J4, MRPS24, URGCP-MRPS24, UBE2D4, URGCP, MIR3943, BLVRA, RBM8A, PEX11B, GNRHR2, HJV, LINC00310,
DNAJC28, PLA2R1, TXNIP, LOC100506895, VOPP1, ITGA10, POLR3GL, ANKRD34A, LIX1L, LINC00649, STAM2, SUMO1, RASA4CP, INO80D, ZDBF2, OGDH, TMED4, NPIPB3, LOC100190986, GCK, POLM, MIR4649, MYL7, YKT6, PGAM2,
DBNL, POLD2, AEBP1, BET1, DDX56, GNG11, SMIM11, KCNE2, LINC00957, IFNAR2, GPR141, SH3RF3, SFRP4, EPDR1, STARD3NL, NRP2, CASD1, PEG10, SGCE, COL1A2, LINC00265, LINC01548, RPRM, IFNAR1, STAT1,
CAMTA1, CCDC74B, MED15P9, LOC728989, NIFK-AS1, MIR5087, GYPC, INHBA, CPO, PDE1A, F2RL3, SIN3B, RAPH1, SEPTIN14, ABI2, STEAP3, PECR, TMEM169, RIF1, NIPSNAP2, NMI, TNFAIP6, MIR4773-1, RBM43, MIR4773-2,
NUDT17, EGFR-AS1, CDRT15P3, LOC100507600, SEC61G, MIR2355, PIAS3, SEC22B, POLR3C, CD160, DKFZp434L192, NR2F6, OCEL1, SLC7A5P2, MIR653, MIR489, HEPACAM2, TFPI2, MRPL34, USHBP1, USE1, MIR4652, ANKLE1, ABHD8, BABAM1,
PPIA, ARL5A, ANO8, DDA1, GTPBP3, MIR4657, H2AZ2, CAMK2B, NUDCD3, ZNF479, NPC1L1, GNGT1, MPLKIP, NME8, CXCR4, IFI30, PIK3R2, PGAP1, MVB12A, BST2, GPHRA, PLVAP, TUBA3D, LINC01446, NXNL1,
CYP51A1, ATIC, FN1, CPS1, EDAR, SLC27A1, PGLS, PDZK1, HPVC1, RPL18A, JAK3, SNORA68, MAP1S, MIR4784, MTERF1, AOAH-IT1, LINC01963, JUND, MIR3188, MIR3189, GDF15, LRRC25, PGPEP1, LSM4, TMEM50B,
UNC80
